Kinase: RPS6KA5 (ribosomal protein S6 kinase A5)
Species: Homo sapiens
Database: KEA3, ARCHS4.coexp library
Content: genes co-expressed with the kinase across public RNA-seq samples

Co-expressed genes (300):
AACS, ABCA9, ABCC9, ACBD7, ACOT11, ADAM32, ADAMTS4, ADAMTSL3, ADGRD2, AGO3, AKR1B15, ALG14, ANKLE2, AP1M1, AP4S1, ARHGAP28, ARMC10, ASB3, ASPA, ASTN2, ATF6B, ATP10B, ATP1A4, ATP9B, ATXN3,
BCAS4, BLOC1S6, BNIP3P28, BTBD9, C2CD3, C5AR2, CA5A, CACNA1A, CATSPERG, CCDC122, CCDC125, CCDC144A, CCDC169, CCDC30, CCNB3P1, CDHR4, CDKL5, CEACAM22P, CEP43, CFAP54, CFAP69, CFAP74, CFAP92, CFLAR, CHST12,
CHST6, CLN3, CLN5, CMC2, CNKSR3, CNR2, COL28A1, CRPPA, CSPG4P12, CYB5R5, CYSLTR1, DAND5, DAPK2, DISP2, DMAC2L, DNAL1, EBPL, EFCAB11, EFCAB12, EPB41L4A, F2RL3, FAM110D, FAM177A1, FAM221A, FAM227A,
FAM228B, FBXL18, FBXL20, FBXO15, FBXO48, FRK, FRMPD1, FSIP2, GABPB2, GADL1, GALR1, GATD1, GDPGP1, GEMIN6, GK5, GNRHR2, GOSR1, GPR137C, GRAMD4P3, GSTO2, GTF2IRD2, HCAR1, HELB, HEMK1, HERC2P5,
HERC2P8, HINFP, HLA-DQA1, HNRNPA1P54, HOOK3, HTN1, HYKK, IHO1, INO80C, INTU, IRGQ, IZUMO2, KCNB1, KCNE4, KCNG4, KCNK6, KCNV1, KCTD19, KIAA1328, KIF6, KIR3DX1, KLHL33, KLRD1, KPNA5, L2HGDH,
LINC02210, LRCH3, LRRC57, LYPD5, LYRM4, LYRM7, MANSC1, MAPKAPK5, MARVELD3, MCF2L2, METTL21A, METTL2B, MGAT4C, MIPOL1, MOGAT3, MORC4, MORN3, MPLKIP, MPV17L, MRPS17P1, MTO1, MYLK3, NAALADL2, NDUFV3, NEDD4,
NEK5, NMNAT1, NOS1, NPFFR1, NUGGC, ODF2L, OLA1P2, OLA1P3, OPA3, OPHN1, OPRD1, OR7D2, OR7E94P, ORAI2, ORC4, ORC6, P2RX5-TAX1BP3, PAAF1, PARP15, PCDHA4, PCDHB1, PCDHGA6, PCSK7, PDE12, PDE4C,
PEAK1, PEX26, PGBD4, PKD1L2, PLA2G4C, POLR2J3, PPIAL4G, PPP5D1P, PSPN, PXMP4, RAD51D, RASEF, RASGRP3, RBM22P2, RDH13, REXO1L1P, RILPL1, RILPL2, RNF115, RNFT2, RPAP2, RPP14, SBF2, SCAND2P, SCLY,
SENP7, SFT2D2, SFXN2, SH2D3A, SHISA9, SLC14A2, SLC16A7, SLC1A6, SLC24A4, SLC27A5, SLC28A2, SLC35A3, SLC35E3, SLC36A2, SLC60A2, SLC9A4, SLFN12L, SMAD2, SPACA6, SPATA6L, SPC25, SPINK9, SPIRE2, SPRYD4, SPTLC3,
SRD5A1, SSTR2, SULT1B1, SULT1C2, TAF8, TBC1D8B, TCAF2, TCEANC2, TCF23, TCTN1, TLCD2, TMEM182, TMEM192, TMEM212, TMEM213, TMEM266, TMEM45A, TOGARAM2, TPH2, TRIM41, TRIM72, TRIM73, TRMT9B, TSLIG3C, TSPAN10,
TTC7B, USHBP1, USP8, WDPCP, WFDC1, WTIP, XKR9, XPNPEP3, YIPF4, ZBTB25, ZBTB8A, ZBTB8B, ZDHHC24, ZKSCAN3, ZNF101, ZNF26, ZNF264, ZNF283, ZNF320, ZNF37BP, ZNF382, ZNF383, ZNF397, ZNF431, ZNF445,
ZNF471, ZNF490, ZNF506, ZNF527, ZNF554, ZNF556, ZNF562, ZNF587, ZNF665, ZNF670-ZNF695, ZNF674, ZNF70, ZNF713, ZNF716, ZNF726, ZNF766, ZNF774, ZNF785, ZNF788P, ZNF793, ZNF8, ZNF814, ZNF844, ZNF850, ZNF891
